# KEGG_VEGF_SIGNALING_PATHWAY

Organism: Homo sapiens
Source: MSigDB 2026.2.Hs, KEGG legacy pathways

VEGF signaling pathway. There is now much evidence that VEGFR-2 is the major mediator of VEGF-driven responses in endothelial cells and it is considered to be a crucial signal transducer in both physiologic and pathologic angiogenesis. The binding of VEGF to VEGFR-2 leads to a cascade of different signaling pathways, resulting in the up-regulation of genes involved in mediating the proliferation and migration of endothelial cells and promoting their survival and vascular permeability. For example, the binding of VEGF to VEGFR-2 leads to dimerization of the receptor, followed by intracellular activation of the PLCgamma;PKC-Raf kinase-MEK-mitogen-activated protein kinase (MAPK) pathway and subsequent initiation of DNA synthesis and cell growth, whereas activation of the phosphatidylinositol 3' -kinase (PI3K)-Akt pathway leads to increased endothelial-cell survival. Activation of PI3K, FAK, and p38 MAPK is implicated in cell migration signaling.

Members (76):
- AKT1 (AKT serine/threonine kinase 1)
- AKT2 (AKT serine/threonine kinase 2)
- AKT3 (AKT serine/threonine kinase 3)
- BAD (BCL2 associated agonist of cell death)
- CASP9 (caspase 9)
- CDC42 (cell division cycle 42)
- CHP1 (calcineurin like EF-hand protein 1)
- CHP2 (calcineurin like EF-hand protein 2)
- HRAS (HRas proto-oncogene, GTPase)
- HSPB1 (heat shock protein family B (small) member 1)
- JMJD7-PLA2G4B (JMJD7-PLA2G4B readthrough)
- KDR (kinase insert domain receptor)
- KRAS (KRas proto-oncogene, GTPase)
- MAP2K1 (mitogen-activated protein kinase kinase 1)
- MAP2K2 (mitogen-activated protein kinase kinase 2)
- MAPK1 (mitogen-activated protein kinase 1)
- MAPK11 (mitogen-activated protein kinase 11)
- MAPK12 (mitogen-activated protein kinase 12)
- MAPK13 (mitogen-activated protein kinase 13)
- MAPK14 (mitogen-activated protein kinase 14)
- MAPK3 (mitogen-activated protein kinase 3)
- MAPKAPK2 (MAPK activated protein kinase 2)
- MAPKAPK3 (MAPK activated protein kinase 3)
- NFAT5 (nuclear factor of activated T cells 5)
- NFATC1 (nuclear factor of activated T cells 1)
- NFATC2 (nuclear factor of activated T cells 2)
- NFATC3 (nuclear factor of activated T cells 3)
- NFATC4 (nuclear factor of activated T cells 4)
- NOS3 (nitric oxide synthase 3)
- NRAS (NRAS proto-oncogene, GTPase)
- PIK3CA (phosphatidylinositol-4,5-bisphosphate 3-kinase catalytic subunit alpha)
- PIK3CB (phosphatidylinositol-4,5-bisphosphate 3-kinase catalytic subunit beta)
- PIK3CD (phosphatidylinositol-4,5-bisphosphate 3-kinase catalytic subunit delta)
- PIK3CG (phosphatidylinositol-4,5-bisphosphate 3-kinase catalytic subunit gamma)
- PIK3R1 (phosphoinositide-3-kinase regulatory subunit 1)
- PIK3R2 (phosphoinositide-3-kinase regulatory subunit 2)
- PIK3R3 (phosphoinositide-3-kinase regulatory subunit 3)
- PIK3R5 (phosphoinositide-3-kinase regulatory subunit 5)
- PLA2G10 (phospholipase A2 group X)
- PLA2G12A (phospholipase A2 group XIIA)
- PLA2G12B (phospholipase A2 group XIIB)
- PLA2G1B (phospholipase A2 group IB)
- PLA2G2A (phospholipase A2 group IIA)
- PLA2G2C (phospholipase A2 group IIC)
- PLA2G2D (phospholipase A2 group IID)
- PLA2G2E (phospholipase A2 group IIE)
- PLA2G2F (phospholipase A2 group IIF)
- PLA2G3 (phospholipase A2 group III)
- PLA2G4A (phospholipase A2 group IVA)
- PLA2G4B (phospholipase A2 group IVB)
- PLA2G4E (phospholipase A2 group IVE)
- PLA2G5 (phospholipase A2 group V)
- PLA2G6 (phospholipase A2 group VI)
- PLCG1 (phospholipase C gamma 1)
- PLCG2 (phospholipase C gamma 2)
- PPP3CA (protein phosphatase 3 catalytic subunit alpha)
- PPP3CB (protein phosphatase 3 catalytic subunit beta)
- PPP3CC (protein phosphatase 3 catalytic subunit gamma)
- PPP3R1 (protein phosphatase 3 regulatory subunit B, alpha)
- PPP3R2 (protein phosphatase 3 regulatory subunit B, beta)
- PRKCA (protein kinase C alpha)
- PRKCB (protein kinase C beta)
- PRKCG (protein kinase C gamma)
- PTGS2 (prostaglandin-endoperoxide synthase 2)
- PTK2 (protein tyrosine kinase 2)
- PXN (paxillin)
- RAC1 (Rac family small GTPase 1)
- RAC2 (Rac family small GTPase 2)
- RAC3 (Rac family small GTPase 3)
- RAF1 (Raf-1 proto-oncogene, serine/threonine kinase)
- SH2D2A (SH2 domain containing 2A)
- SHC2 (SHC adaptor protein 2)
- SPHK1 (sphingosine kinase 1)
- SPHK2 (sphingosine kinase 2)
- SRC (SRC proto-oncogene, non-receptor tyrosine kinase)
- VEGFA (vascular endothelial growth factor A)

Exact source: hsa04370
